Organism: Homo sapiens
Source: Enrichr library BioPlex 2017
Set type: proteins that physically interact with the named protein or belong to its complex
Resource: http://bioplex.hms.harvard.edu/

Genes (34):
CANX, CGRRF1, ALG9, ITGA7, POFUT3, C1QL1, BTN2A2, ITPRIP, CCPG1, SMPD2, TMEM87B, KCNJ8, SLC12A2, GAS6, POMT2, WLS, ITGA6, VEZT, ATF6B, ST6GALNAC3, B4GALNT1, UPK3BL1, ITGA2, LRP12, CNTNAP3B,
NETO2, TMEM132A, DNAJB9, PLXNB2, ATP2A3, CNNM1, DIPK1A, HLA-C, SGCB

Set: TMED6
